Organism: Mus musculus
Source: Enrichr library MGI Mammalian Phenotype 2017
Set type: genes associated with a phenotype

Genes (9):
Cnr1, Mapk3, Ntan1, Pak5, Plat, Rasgrf1, Slc6a4, Tacr3, Th

Gene list: MP:0002798 abnormal active avoidance behavior
